# Idiopathic pulmonary hypertension

Organism: Homo sapiens
Source: DisGeNET, curated associations
Class: Disease or Syndrome

Associated genes (9):
- BMPR2 (bone morphogenetic protein receptor type 2): score 0.60; GENOMICS_ENGLAND; 1 papers
- SMAD9 (SMAD family member 9): score 0.51; GENOMICS_ENGLAND; 1 papers
- BMPR1B (bone morphogenetic protein receptor type 1B): score 0.32; GENOMICS_ENGLAND; 1 papers
- KCNK3 (potassium two pore domain channel subfamily K member 3): score 0.32; GENOMICS_ENGLAND; 1 papers
- KCNA5 (potassium voltage-gated channel subfamily A member 5): score 0.31; GENOMICS_ENGLAND; 1 papers
- EIF2AK4 (eukaryotic translation initiation factor 2 alpha kinase 4): score 0.31; GENOMICS_ENGLAND; 1 papers
- SMAD1 (SMAD family member 1): score 0.30; GENOMICS_ENGLAND; 1 papers
- SMAD4 (SMAD family member 4): score 0.30; GENOMICS_ENGLAND; 1 papers
- TBX4 (T-box transcription factor 4): score 0.30; GENOMICS_ENGLAND; 1 papers

UMLS: C0152171
